GO term: negative regulation of systemic arterial blood pressure
Species: Canis lupus familiaris
Database: Gene Ontology annotations
Description: The process that reduces the force with which blood travels through the systemic arterial circulatory system.
Identifier: GO:0003085
Parent terms: is a negative regulation of blood pressure; part of regulation of systemic arterial blood pressure
Child terms with annotated genes: norepinephrine-epinephrine-mediated vasodilation involved in regulation of systemic arterial blood pressure (3)
Aspect: biological process
Evidence codes: IBA biological aspect of ancestor; IEA electronic annotation

Genes annotated directly (5):
- BMPR2 (bone morphogenetic protein receptor type 2): involved in, IEA
- GPR37L1 (G protein-coupled receptor 37 like 1): involved in, IEA
- NPPA (natriuretic peptide A): involved in, IBA; IEA
- NPPB (natriuretic peptide B): involved in, IBA; IEA
- PRCP (prolylcarboxypeptidase): involved in, IEA

Further genes annotated to more specific terms (3):
- ADRB1 (adrenoceptor beta 1)
- ADRB2 (adrenoceptor beta 2)
- ADRB3 (adrenoceptor beta 3)
